GO0046969 nad dependent histone deacetylase activity h3 k9 specific
Mus musculus, miEAA, miRWalk GO mature

microRNAs (20):
- mmu-miR-140-5p
- mmu-mir-10a
- mmu-miR-195a-5p
- mmu-miR-93-5p
- mmu-miR-758-3p
- mmu-miR-133a-3p
- mmu-miR-10a-5p
- mmu-miR-340-5p
- mmu-miR-17-5p
- mmu-miR-29b-3p
- mmu-miR-324-3p
- mmu-miR-34a-5p
- mmu-miR-9-5p
- mmu-miR-199a-5p
- mmu-miR-1a-3p
- mmu-miR-7b-5p
- mmu-miR-449a-5p
- mmu-miR-206-3p
- mmu-miR-362-5p
- mmu-miR-301b-3p
